KRTAP9-3 (Homo sapiens): relations recorded in curated interaction databases

KRTAP9-3 interacts with ADAMTSL4 (IntAct/BioGRID) [PMID 32296183]; ANKS1A (BioGRID) [PMID 32296183]; ATN1 (IntAct/BioGRID) [PMID 32296183]; CARD10 (IntAct/BioGRID) [PMID 32296183]; CATSPER1 (IntAct/BioGRID) [PMID 32296183]; CCER1 (IntAct/BioGRID) [PMID 32296183]; CDC20 (IntAct/BioGRID) [PMID 17353931]; CDK12 (IntAct) [PMID 17353931]; CELF5 (IntAct/BioGRID) [PMID 32296183]; CERCAM (IntAct/BioGRID) [PMID 32296183]; CHRD (IntAct/BioGRID) [PMID 32296183]; CHRNG (IntAct/BioGRID) [PMID 32296183]; CNNM3 (IntAct/BioGRID) [PMID 32296183]; COL8A1 (IntAct/BioGRID) [PMID 32296183]; CRCT1 (IntAct/BioGRID) [PMID 32296183]; CREB5 (IntAct/BioGRID) [PMID 32296183]; CRH (IntAct/BioGRID) [PMID 32296183]; CYSRT1 (IntAct/BioGRID) [PMID 32296183]; DCDC2 (IntAct/BioGRID) [PMID 32296183]; DDX24 (BioGRID) [PMID 35864588]; DMRT3 (IntAct/BioGRID) [PMID 32296183]; DOCK2 (IntAct/BioGRID) [PMID 32296183]; ECM1 (IntAct/BioGRID) [PMID 32296183]; EPS15 (BioGRID) [PMID 19380743]; ETV6 (BioGRID) [PMID 32296183].
KRTAP9-3 interacts with FAM124B (IntAct/BioGRID) [PMID 32296183]; FBXO34 (IntAct/BioGRID) [PMID 32296183]; FBXW5 (IntAct/BioGRID) [PMID 32296183]; FOXP1 (BioGRID) [PMID 32296183]; GET4 (IntAct/BioGRID) [PMID 32296183]; GLRX3 (IntAct/BioGRID) [PMID 32296183]; GNE (IntAct/BioGRID) [PMID 32296183]; HOXA1 (IntAct/BioGRID) [PMID 32296183]; HOXA9 (IntAct/BioGRID) [PMID 32296183]; INCA1 (IntAct/BioGRID) [PMID 32296183]; ITGB4 (IntAct/BioGRID) [PMID 32296183]; JOSD1 (IntAct/BioGRID) [PMID 32296183]; KLHL38 (IntAct/BioGRID) [PMID 32296183]; KRT31 (IntAct/BioGRID) [PMID 32296183]; KRTAP1-1 (IntAct/BioGRID) [PMID 32296183]; KRTAP1-3 (IntAct/BioGRID) [PMID 32296183]; KRTAP10-1 (BioGRID) [PMID 32296183]; KRTAP10-10 (IntAct/BioGRID) [PMID 32296183]; KRTAP10-11 (IntAct/BioGRID) [PMID 32296183]; KRTAP10-5 (IntAct/BioGRID) [PMID 32296183]; KRTAP10-7 (IntAct/BioGRID) [PMID 32296183]; KRTAP10-8 (IntAct/BioGRID) [PMID 32296183]; KRTAP10-9 (IntAct/BioGRID) [PMID 32296183]; KRTAP11-1 (IntAct/BioGRID) [PMID 32296183]; KRTAP12-1 (IntAct/BioGRID) [PMID 32296183].
KRTAP9-3 interacts with KRTAP12-2 (IntAct/BioGRID) [PMID 32296183]; KRTAP13-1 (BioGRID) [PMID 32296183]; KRTAP13-3 (IntAct/BioGRID) [PMID 32296183]; KRTAP19-2 (IntAct/BioGRID) [PMID 32296183]; KRTAP19-6 (IntAct/BioGRID) [PMID 32296183]; KRTAP2-3 (BioGRID) [PMID 32296183]; KRTAP2-4 (IntAct/BioGRID) [PMID 32296183]; KRTAP3-1 (IntAct/BioGRID) [PMID 32296183]; KRTAP3-2 (IntAct/BioGRID) [PMID 32296183]; KRTAP3-3 (IntAct/BioGRID) [PMID 32296183]; KRTAP4-1 (IntAct/BioGRID) [PMID 32296183]; KRTAP4-12 (IntAct/BioGRID) [PMID 32296183]; KRTAP4-2 (IntAct/BioGRID) [PMID 32296183]; KRTAP4-4 (IntAct/BioGRID) [PMID 32296183]; KRTAP4-5 (IntAct/BioGRID) [PMID 32296183]; KRTAP5-11 (IntAct/BioGRID) [PMID 32296183]; KRTAP5-3 (IntAct/BioGRID) [PMID 32296183]; KRTAP5-4 (IntAct/BioGRID) [PMID 32296183]; KRTAP5-6 (IntAct/BioGRID) [PMID 32296183]; KRTAP5-9 (IntAct/BioGRID) [PMID 32296183]; KRTAP9-2 (IntAct/BioGRID) [PMID 32296183]; KRTAP9-8 (IntAct/BioGRID) [PMID 32296183]; LCE1A (IntAct/BioGRID) [PMID 32296183]; LCE1B (IntAct/BioGRID) [PMID 32296183]; LCE1C (IntAct/BioGRID) [PMID 32296183].
KRTAP9-3 interacts with LCE1D (IntAct/BioGRID) [PMID 32296183]; LCE1E (IntAct/BioGRID) [PMID 32296183]; LCE1F (IntAct/BioGRID) [PMID 32296183]; LCE2A (IntAct/BioGRID) [PMID 32296183]; LCE2B (IntAct/BioGRID) [PMID 32296183]; LCE2C (IntAct/BioGRID) [PMID 32296183]; LCE2D (IntAct/BioGRID) [PMID 32296183]; LCE3A (IntAct/BioGRID) [PMID 32296183]; LCE3B (IntAct/BioGRID) [PMID 32296183]; LCE3C (IntAct/BioGRID) [PMID 32296183]; LCE3D (IntAct/BioGRID) [PMID 32296183]; LCE3E (IntAct/BioGRID) [PMID 32296183]; LCE4A (IntAct/BioGRID) [PMID 32296183]; LCE5A (IntAct/BioGRID) [PMID 32296183]; LMNTD2 (IntAct/BioGRID) [PMID 32296183]; LNX1 (IntAct/BioGRID) [PMID 32296183]; MAPKBP1 (IntAct/BioGRID) [PMID 32296183]; MCM2 (BioGRID) [PMID 25963833]; MEOX2 (BioGRID) [PMID 32296183]; NBPF19 (BioGRID) [PMID 32296183]; NECTIN3 (IntAct/BioGRID) [PMID 32296183]; NOTCH2NLA (BioGRID) [PMID 32296183]; NOTCH2NLC (IntAct) [PMID 32296183]; NPDC1 (IntAct/BioGRID) [PMID 32296183]; NR1D2 (IntAct/BioGRID) [PMID 32296183].
KRTAP9-3 interacts with NR4A3 (IntAct/BioGRID) [PMID 32296183]; NTM (IntAct/BioGRID) [PMID 32296183]; NUFIP2 (IntAct/BioGRID) [PMID 32296183]; OTX1 (IntAct/BioGRID) [PMID 32296183]; PAX5 (IntAct/BioGRID) [PMID 32296183]; PAX6 (IntAct/BioGRID) [PMID 32296183]; PHLDA1 (BioGRID) [PMID 32296183]; POU4F2 (IntAct/BioGRID) [PMID 32296183]; PRKAB2 (IntAct/BioGRID) [PMID 32296183]; PTPMT1 (IntAct/BioGRID) [PMID 32296183]; PVR (IntAct/BioGRID) [PMID 32296183]; RAMP3 (IntAct/BioGRID) [PMID 32296183]; RGS20 (IntAct/BioGRID) [PMID 32296183]; SH3GLB2 (IntAct/BioGRID) [PMID 32296183]; SHFL (IntAct/BioGRID) [PMID 32296183]; SLC13A5 (IntAct/BioGRID) [PMID 32296183]; SLC23A1 (IntAct/BioGRID) [PMID 32296183]; SLC25A18 (IntAct/BioGRID) [PMID 32296183]; SMCP (IntAct/BioGRID) [PMID 32296183]; SPMIP6 (IntAct/BioGRID) [PMID 32296183]; SPRY1 (IntAct/BioGRID) [PMID 32296183]; TFAP2D (IntAct/BioGRID) [PMID 32296183]; TOX3 (BioGRID) [PMID 32296183]; TRIM42 (IntAct/BioGRID) [PMID 32296183]; TSPAN4 (IntAct/BioGRID) [PMID 32296183].
KRTAP9-3 interacts with UNC119 (IntAct/BioGRID) [PMID 32296183]; VASN (IntAct/BioGRID) [PMID 32296183]; VGLL3 (IntAct/BioGRID) [PMID 32296183]; WNT11 (IntAct/BioGRID) [PMID 32296183]; YY1 (IntAct/BioGRID) [PMID 32296183]; ZNF414 (IntAct/BioGRID) [PMID 32296183]; ZNF439 (IntAct/BioGRID) [PMID 32296183]; ZNF440 (IntAct/BioGRID) [PMID 32296183]; ZNF497 (IntAct/BioGRID) [PMID 32296183]; ZNF521 (BioGRID) [PMID 32296183]; ZNF575 (IntAct/BioGRID) [PMID 32296183].